Gene list: PES1
Species: Homo sapiens
Database: Enrichr library huMAP
Set type: proteins that physically interact with the named protein or belong to its complex
Resource: http://proteincomplexes.org/

Genes (10):
- RPF2 (ribosome production factor 2 homolog)
- LARP7 (La ribonucleoprotein 7, transcriptional regulator)
- STAU2 (staufen double-stranded RNA binding protein 2)
- DHX30 (DExH-box helicase 30)
- TENT4B (terminal nucleotidyltransferase 4B)
- IMP4 (IMP U3 small nucleolar ribonucleoprotein 4)
- MPHOSPH10 (M-phase phosphoprotein 10)
- RPL27A (ribosomal protein L27a)
- NOP56 (NOP56 ribonucleoprotein)
- RPL3 (ribosomal protein L3)
